# lipid biosynthetic process

Organism: Candida tropicalis MYA-3404
Source: Gene Ontology annotations
Aspect: biological process
Evidence codes: IEA electronic annotation

The chemical reactions and pathways resulting in the formation of lipids, compounds soluble in an organic solvent but not, or sparingly, in an aqueous solvent.

Genes annotated directly (3):
- ERG9 (bifunctional farnesyl-diphosphate farnesyltransferase/squalene synthase): acts upstream of or within, IEA
- MTS1 (Mts1p): acts upstream of or within, IEA
- UPC2 (Upc2p): acts upstream of or within, IEA

Further genes annotated to more specific terms (96):
OLE1, FEN12, CTRG_01920, ERG13, SLD1, PPT2, RER2, CTRG_00151, ECM39, VPS34, ERG27, ERG25, CTRG_01915, SEC14, ERG24, HMG1, SMP3, BMT5, KSR1, ERG20, CTRG_03653, CTRG_05530, MIT1, PEL1, ERG12,
CTRG_01016, INP51, CTRG_00131, HSX11, ACP1, CTRG_05556, CTRG_05289, BMT6, LAG1, STT4, PSD1, ERG2, OLE2, ERG1, FAS1, CTRG_00683, ERG251, CTRG_06238, CTRG_02511, SPT14, CTRG_04730, MVD, CTRG_05003, CTRG_05529, CTRG_06112,
ERG7, GPI2, CWH8, LPT1, SPT23, ERG11, CHO1, CTRG_02963, FLO8, LAB5, DES1, DPP3, GWT1, CTRG_04284, PIKA, ARV1, FAS2, ERG6, CEM1, CTRG_02830, ACP12, ACC1, GPI19, MCD4, SLC1,
CTRG_03300, CYB5, CTRG_00620, ERG26, ADR1, ALG9, CTRG_04781, FAD3, SUR2, LAC1, CTRG_04055, FEN1, FAD2, GPI1, IDI1, CTRG_04862, PSD2, CTRG_05775, GCD1, ERG3, INO1

Identifier: GO:0008610
Synonyms: lipid anabolism; lipid biosynthesis; lipid formation; lipid synthesis; lipogenesis
Parent terms: is a lipid metabolic process; is a biosynthetic process
Child terms with annotated genes: fatty acid biosynthetic process (20); steroid biosynthetic process (17); isoprenoid biosynthetic process (11); phospholipid biosynthetic process (43); lipopolysaccharide biosynthetic process (1); glycolipid biosynthetic process (23); sphingolipid biosynthetic process (13); glycerolipid biosynthetic process (36)
